# recycling endosome

Organism: Arabidopsis thaliana
Source: Gene Ontology annotations
Aspect: cellular component
Evidence codes: EXP inferred from experiment; IBA biological aspect of ancestor; IDA direct assay; IEA electronic annotation; ISS sequence or structural similarity

An organelle consisting of a network of tubules that functions in targeting molecules, such as receptors transporters and lipids, to the plasma membrane.

Genes annotated directly (5):
- ALA3 (aminophospholipid ATPase 3): located in, IDA PMID:32817253
- AT4G02030 (Vps51/Vps67 family (components of vesicular transport) protein): located in, ISS; IEA
- SHR (GRAS family transcription factor): located in, EXP PMID:25124761; IEA
- AT1G73930 (polarity axis stabilization protein): is active in, IBA
- AT4G29850 (transmembrane protein (DUF872)): located in, IEA

Further genes annotated to more specific terms (6):
AT2G27900, SC3, SCAMP2, SCAMP3, SCAMP4, SCAMP5

Identifier: GO:0055037
Synonyms: endosomal recycling compartment
Parent terms: is a endosome
Child terms with annotated genes: recycling endosome membrane (5); EARP complex (2)
